TIFA (Homo sapiens): relations recorded in MSigDB transcription factor motif sets

TIFA has its expression controlled by IRF1; RELA; STAT1; STAT2.